GOBP_POSITIVE_REGULATION_OF_NUCLEOTIDE_BINDING_OLIGOMERIZATION_DOMAIN_CONTAINING_2_SIGNALING_PATHWAY
Homo sapiens, MSigDB 2026.2.Hs, GO biological process

positive regulation of nucleotide-binding oligomerization domain containing 2 signaling pathway

Exact source: GO:0070434

Members (5):
SLC15A4 NAGK HSPA1B SLC15A3 HSPA1A
